Organism: Homo sapiens
Source: Harmonizome dataset CCLE Cell Line Gene CNV Profiles
Set type: cell line
Association: gene-cell line associations by copy number variation of gene across cell lines
Measurement: copy number variation by microarray

High copy number (83):
- SNORA80B (small nucleolar RNA, H/ACA box 80B)
- RAD51AP2 (RAD51 associated protein 2)
- ANKRD31 (ankyrin repeat domain 31)
- FLJ33534 (Putative uncharacterized protein FLJ33534)
- LOC100506474 (uncharacterized LOC100506474)
- HPCAL1 (hippocalcin like 1)
- ROCK2 (Rho associated coiled-coil containing protein kinase 2)
- E2F6 (E2F transcription factor 6)
- CIMIP5 (ciliary microtubule inner protein 5)
- LINC00570 (long independently transcribed non-coding RNA 570)
- VSNL1 (visinin like 1)
- SLC66A3 (solute carrier family 66 member 3)
- ODC1 (ornithine decarboxylase 1)
- MIR4262 (microRNA 4262)
- LPIN1 (lipin 1)
- KCNS3 (potassium voltage-gated channel modifier subfamily S member 3)
- SMC6 (structural maintenance of chromosomes 6)
- MSGN1 (mesogenin 1)
- GEN1 (GEN1 structure-specific endonuclease)
- GREB1 (growth regulating estrogen receptor binding 1)
- NTSR2 (neurotensin receptor 2)
- LRATD1 (LRAT domain containing 1)
- PSD3 (pleckstrin and Sec7 domain containing 3)
- LRCH1 (leucine rich repeats and calponin homology domain containing 1)
- PIP5K1B (phosphatidylinositol-4-phosphate 5-kinase type 1 beta)
- CYRIA (CYFIP related Rac1 interactor A)
- TM4SF20 (transmembrane 4 L six family member 20)
- YTHDC1 (YTH N6-methyladenosine RNA binding protein C1)
- DDX1 (DEAD-box helicase 1)
- ERG (ETS transcription factor ERG)
- GALNTL6 (polypeptide N-acetylgalactosaminyltransferase like 6)
- NCOA7 (nuclear receptor coactivator 7)
- MYCN (MYCN proto-oncogene, bHLH transcription factor)
- MYCNOS (MYCN opposite strand)
- EXOSC6 (exosome component 6)
- SMG1P7 (SMG1 pseudogene 7)
- MTVR2 (mouse mammary tumor virus receptor homolog 2)
- DGKE (diacylglycerol kinase epsilon)
- MIR3614 (microRNA 3614)
- TRIM25 (tripartite motif containing 25)
- COIL (coilin)
- C17orf67 (chromosome 17 open reading frame 67)
- MRPS23 (mitochondrial ribosomal protein S23)
- CUEDC1 (CUE domain containing 1)
- ANKFN1 (ankyrin repeat and fibronectin type III domain containing 1)
- NOG (noggin)
- SRSF1 (serine and arginine rich splicing factor 1)
- VEZF1 (vascular endothelial zinc finger 1)
- WASHC5 (WASH complex subunit 5)
- AKAP1 (A-kinase anchoring protein 1)
- OR4D2 (olfactory receptor family 4 subfamily D member 2)
- OR4D1 (olfactory receptor family 4 subfamily D member 1)
- MSX2P1 (msh homeobox 2 pseudogene 1)
- EPX (eosinophil peroxidase)
- MKS1 (MKS transition zone complex subunit 1)
- DYNLL2 (dynein light chain LC8-type 2)
- RNF126P1 (ring finger protein 126 pseudogene 1)
- LPO (lactoperoxidase)
- MPO (myeloperoxidase)
- SCPEP1 (serine carboxypeptidase 1)
- MIR4736 (microRNA 4736)
- MIR142 (microRNA 142)
- TSPOAP1 (TSPO associated protein 1)
- SUPT4H1 (SPT4 homolog, DSIF elongation factor subunit)
- TSPOAP1-AS1 (TSPOAP1, SUPT4H1 and RNF43 antisense RNA 1)
- MMD (monocyte to macrophage differentiation associated)
- TOM1L1 (target of myb1 like 1 membrane trafficking protein)
- COX11 (cytochrome c oxidase copper chaperone COX11)
- LRRC37A3 (leucine rich repeat containing 37 member A3)
- HLF (HLF transcription factor, PAR bZIP family member)
- PCTP (phosphatidylcholine transfer protein)
- HSF5 (heat shock transcription factor 5)
- RNF43 (ring finger protein 43)
- SEPTIN4 (septin 4)
- MTMR4 (myotubularin related protein 4)
- STXBP4 (syntaxin binding protein 4)
- TMEM100 (transmembrane protein 100)
- KIF2B (kinesin family member 2B)
- NME2 (NME/NM23 nucleoside diphosphate kinase 2)
- NME1-NME2 (NME1-NME2 readthrough)
- NME1 (NME/NM23 nucleoside diphosphate kinase 1)
- USP44 (ubiquitin specific peptidase 44)
- ACOT1 (acyl-CoA thioesterase 1)

Low copy number (434):
RANBP2 MIAT EFCAB7 CARMN KCNQ5 TNFRSF13B CIITA USP22 FRMPD1 NECTIN1 PPARGC1B GSC NBDY C1orf122 YRDC MTF1 MANEAL LSM14A NF1 MIR5581 GNL2 AIRIM MEAF6 UTP11 SF3A3
EPHA10 CDCA8 DNALI1 RSPO1 SNIP1 POU3F1 FHL3 INPP5B ZC3H12A LITATS1 MIR4255 LINC01343 MIR3659 TMCO2 RLF CAP1 MFSD2A TAFA2 EDN2 BMP8A SNORA55 HEYL NDUFS5 PPT1 MYCL
TRIT1 ZMPSTE24 CTPS1 SLFNL1 SLFNL1-AS1 CITED4 COL9A2 ZFP69B SCMH1 ZNF684 EXO5 SLC5A10 NT5C1A PABPC4 PPIEL MIR4282 KCNQ5-AS1 PPIE MIR30E NFYC-AS1 MACF1 MIR30C1 KCNQ4 SMAP2 RHBDL2
MYCBP RRAGC GJA9-MYCBP GJA9 ZFP69 DIAPH2 PAG1 MIR4695 ALDH4A1 TAS1R2 EMC1 MRTO4 LOC100506730 RIMS3 NBL1 HPCAL4 MIR378F MYOM3 PNRC2 GMEB2 IFNLR1 HMGCL LYPLA2 GALE CNR2
FUCA1 NIPAL3 GRHL3 SRRM1 THADA NECAP2 UQCRHL FAM43B PLA2G2D MUL1 CAMK2N1 RNF186 LINC01141 OTUD3 PLA2G2E VWA5B1 PLA2G2F PLA2G2C UBXN10 CROCCP3 KLHDC7A SPEN-AS1 IFFO2 LY6D LYNX1
SLC66A1 AKR7A2 AKR7A3 BMP8B NFYC OXCT2 MICOS10 MICOS10-NBL1 PADI6 PADI4 SDHB ATP13A2 IL22RA1 HNRNPR ZNF436 ZNF436-AS1 SRSF10 RPL11 ELOA ID3 ELOA-AS1 PITHD1 LOC284632 ASAP3 CPLANE2
ARHGEF19 RCAN3AS RCAN3 STPG1 SZRD1 PTCHD1-AS PLA2G2A HP1BP3 CDA SH2D5 KIF17 PINK1 DDI2 SLC25A34 FBLIM1 AGMAT SRARP PLEKHM2 DNAJC16 CTRC EPHA2 CASP9 EFHD2 RUNX3 CELA2B
TEX46 UBR4 AKR7L HTR6 HTR1D C1QA MIR4684 EPHA8 FBXO42 LDLRAD2 E2F2 ZBTB40 RPS17 GOLGA6L9 WNT4 NXN DDOST ACTL8 TMEM82 ZBTB17 FHAD1 TMEM51-AS1 CLIC4 LINC00339 CDC42
RCC2 PADI3 PADI2 C1QC MIR4253 TCEA3 PRAMEF17 SRM EXOSC10 ANGPTL7 MTOR-AS1 MTOR LOC100506801 PLA2G5 PRAMEF16 SYF2 RSRP1 ARHGEF10L SPEN EIF4G3 LOC391003 PRAMEF19 PRAMEF20 CELA2A MIR3115
KDM1A RAP1GAP ALPL TMEM51 LOC100288069 TARDBP MASP2 MAD2L2 FBXO6 FBXO2 FBXO44 UBIAD1 DISP3 LMCD1-AS1 NCMAP TMCO4 PAX7 CELA3B CIROZ AKIRIN1 MFAP2 LOXHD1 CAPZB PADI1 USP48
DRAXIN MIR4632 RNU6-48P CFAP107 DHRS3 AADACL4 CYP2E1 NPPB NPPA NPPA-AS1 KIAA2013 PDPN MDS2 DFFA NBPF3 CENPS CORT CENPS-CORT PGD PRAMEF12 MTHFR AGTRAP AADACL3 TNFRSF1B CLCN6
MIIP MTFR1L SELENON LOC646471 PAQR7 AUNIP LDLRAP1 TENT5B TRNP1 C1QB MIR3917 EPHB2 STMN1 TNFRSF8 PDIK1L SLC30A2 TRIM63 FAM110D ZNF593 CNKSR1 CATSPER4 SH3BGRL3 CEP85 RBP7 NMNAT1
LZIC CTNNBIP1 IGSF21 LUZP1 MIR548AC ADCY8 EXTL1 CASZ1 LRRC38 KDF1 MACO1 PAFAH2 PIK3CD-AS1 PIK3CD OR52N1 OR52N5 PLOD1 MFN2 CD52 UBXN11 UBE4B MAN1C1 RPS6KA1 MIR1976 HMGN2
SFN NUDC SLC2A7 ZDHHC18 PIGV CRYBG2 KIF1B HAR1B HAR1A MIR200A MIR200B MIR429 DHDDS C1QTNF12 B3GALT6 TMEM50A NR0B2 GPATCH3 GPN2 MIB2 FNDC10 CPTP TAS1R3 DVL1 INTS11
MXRA8 PUSL1 LINC01342 ENO1-AS1 ENO1 SCNN1D GPR157 ACAP3 MIR34A SLC2A5 ZNF683 LIN28A KLHL17 HES4 PLEKHN1 PERM1 ISG15 NOC2L SAMD11 TNFRSF18 TTLL10 UBE2J2 SSU72 ATAD3A TMEM240
CA6 ARID1A LOC148413 MRPL20 CCNL2 AURKAIP1 VWA1 TMEM278 ANKRD65 SPATA21 MST1L HSPG2 LOC100130417 HIVEP3 SDF4 TNFRSF4 PRDM2 ATAD3C ATAD3B COL4A2 FAM41C TMEM52 CALML6 MST1P2 VAMP3
GNB1 LIN52 GRAP TMEM201 SLC45A1 FAM131C GABRD H6PD SKI UTS2 HES5 PLCH2 PRAMEF4 PRAMEF10 BZW2 FAAP20 NADK SPSB1 THAP3 PHF13 TNFRSF9 HNRNPCL2 VPS13D RHD DNAJC11
FAM149A PARK7 SYTL5 ECE1 TAS1R1 PER3 LOC100129534 RER1 PEX10

Set: SIMA
